Organism: Homo sapiens
Source: Harmonizome dataset GeneRIF Biological Term Annotations
Set type: biological term
Association: gene-biological term associations from literature-supported statements describing functions of genes
Measurement: association by literature curation

Genes (283):
A2ML1 ABCA1 ABCB1 ABCC6 ABCG1 ABCG2 ABCG4 ACE ACSM3 ADAMTS5 ADIPOQ ADRB3 AGER AGTR1 AKT1 ALDH2 ALOX15 AMER1 ANGPTL3 ANGPTL4 APBB1 APOA1 APOA2 APOA4 APOA5
APOB APOC1 APOC2 APOC3 APOE APOF APOH APOM APP ARRB1 ARRB2 ATF3 ATP1A2 AVPR1A BACE1 BAK1 BCHE BGN BTN2A1 C4BPA C8G C9 CASP1 CASP3 CASP9
CAV1 CCL2 CCNA1 CD36 CDKN1A CEBPB CEL CETP CFHR5 CHN1 CLOCK CLU CMA1 CNR1 CNTF COQ10A CPT1A CREB3L3 CRP CRTC2 CST3 CTNNB1 CTSF CTSL CXCL1
CXCL5 CXCL6 CXCL8 CYP11B2 CYP1B1 CYP7A1 DGAT1 DKK2 DMD EDN1 EGF EGFR EGR1 ERN1 ESR1 ESR2 F10 F3 F5 F7 F8 F9 FAAH FABP2 FABP4
FADD FASN FN1 FOXA2 FURIN FZD5 GHRL GIP GLP1R GNB3 GPIHBP1 GSTM1 GULP1 HCAR2 HDLC3 HFE HIF1A HLA-DRB1 HMGA1 HMGCR HMOX1 HNF4A HNRNPK HP HSP90AA2P
HSPA4 HSPA5 HSPA6 ICOSLG IFNG IFNL3 IL10 IL12B IL18 IL4 IL6 ILF3 INS INSIG2 INSR IRAK1 IRF1 ITGAM ITGB1 ITGB2 KIF6 KL KLF14 LCAT LDLR
LDLRAP1 LEP LIPC LIPE LIPG LPA LPL LRP1 LRP12 LRP1B LRP2 LRP4 LRP5 LRP6 LRP8 LRPAP1 LSR MAFB MAPK1 MAPK14 MAPK3 MAPK8 MARCO MBTPS1 MC4R
MGLL MIR145 MIR202 MMP2 MMP9 MPO MT-ND2 MTHFR MTTP MUC16 MYLIP NAMPT NEWENTRY NFKB1 NOS3 NOXA1 NPPB NPY5R NR1H3 NR1H4 NR2F1 NR5A2 OLR1 OSBPL10 PAH
PCSK5 PCSK9 PCYOX1 PDGFRB PIK3C2A PIK3C2B PIK3CG PLA2G2A PLA2G4A PLA2G5 PLA2G7 PLAU PLIN1 PLIN2 PLTP PON1 PPARA PPARD PPARG PRKAG3 PRKCA PRKCE PRL PRLR PTGS2
RB1 RBP4 RELN RETN RXFP1 RXFP2 RXRA S1PR2 S1PR3 SAA1 SAR1A SAR1B SCARB1 SCARB2 SELP SERPINB2 SERPINE1 SERPING1 SGMS1 SHBG SLC6A4 SMAD2 SNX17 SORL1 SORT1
SOX9 SP1 SP3 SPON1 SREBF1 ST6GAL1 STAT5B STK11 TAS2R50 TBX20 TCF7L2 TFPI TGM2 TIMP2 TIMP3 TJP1 TLR1 TLR2 TLR4 TLR6 TM2D1 TM6SF2 TNF TNFRSF4 TNFSF10
TNFSF11 TNFSF15 TNFSF4 UCP3 VAMP8 VCAM1 VLDLR WNT3A

Gene list: lipoprotein
Lipid-protein complexes involved in the transportation and metabolism of lipids in the body. They are spherical particles consisting of a hydrophobic core of TRIGLYCERIDES and CHOLESTEROL ESTERS surrounded by a layer of hydrophilic free CHOLESTEROL; PHOSPHOLIPIDS; and APOLIPOPROTEINS. Lipoproteins are classified by their varying buoyant density and sizes. (Experimental Factor Ontology, EFO_0003836)
